pteridine-containing compound biosynthetic process
Aspergillus nidulans FGSC A4, Gene Ontology annotations

The chemical reactions and pathways resulting in the formation of any compound containing pteridine (pyrazino(2,3-dipyrimidine)), e.g. pteroic acid, xanthopterin and folic acid.

Identifier: GO:0042559
Synonyms: pteridine and derivative biosynthesis; pteridine and derivative biosynthetic process; pteridine-containing compound anabolism; pteridine-containing compound biosynthesis; pteridine-containing compound formation; pteridine-containing compound synthesis
Parent terms: is a biosynthetic process; is a pteridine-containing compound metabolic process
Child terms with annotated genes: tetrahydrobiopterin biosynthetic process (2); folic acid-containing compound biosynthetic process (12)
Aspect: biological process
Evidence codes: IEA electronic annotation

Genes annotated directly (2):
- ANIA_03840 (tetrahydrofolate synthase): involved in, IEA
- ANIA_04384 (dihydrofolate synthase): involved in, IEA

Further genes annotated to more specific terms (11):
pabaA, ANIA_06032, ANIA_08188, ANIA_02998, ANIA_05883, ANIA_01524, ANIA_08215, ANIA_06108, ANIA_06276, ANIA_10745, ANIA_03058
